Term: ICD10:E23
Species: Homo sapiens
Database: DISEASES (Jensen lab), knowledge channel; confidence from 1 to 5

Genes annotated directly (5):
- AQP2 (aquaporin 2): confidence 5, MedlinePlus | confidence 4, UniProtKB-KW
- AVP (arginine vasopressin): confidence 5, MedlinePlus | confidence 4, UniProtKB-KW
- AVPR2 (arginine vasopressin receptor 2): confidence 5, MedlinePlus | confidence 4, UniProtKB-KW
- PRL (prolactin): confidence 4, AmyCo
- WFS1 (wolframin ER transmembrane glycoprotein): confidence 4, UniProtKB-KW

Genes annotated directly: confidence 5, MedlinePlus (30):
ARNT2, BMP4, BTK, CHD7, FGF8, FGFR1, FOXA2, GH1, GHRHR, GLI2, GLI3, HESX1, IGSF1, LHX3, LHX4, OTX2, PAX6, PNPLA6, POU1F1, PROKR2, PROP1, RAX, RNPC3, ROBO1, SOX2,
SOX3, TBC1D32, TCF7L1, TGIF1, ZSWIM6
